Organism: Homo sapiens
Source: Gene Ontology annotations
Aspect: molecular function
Evidence codes: IBA biological aspect of ancestor; IDA direct assay; IEA electronic annotation

Genes annotated directly (2):
- CRH: enables, IDA (has input CRHR1) PMID:18801728; IDA (has input CRHR1) PMID:20966082; IDA (has input CRHR2) PMID:20966082; IDA (has input CRHR1) PMID:32004469; 3 more
- UCN (urocortin): enables, IDA (has input CRHR1) PMID:24290358; IDA (has input CRHR1) PMID:32004470; IDA (has input CRHR2) PMID:32004470; IDA (has input CRHR2) PMID:36335102; 2 more

GO term: corticotropin-releasing hormone activity
The action characteristic of corticotropin-releasing hormone (CRH), any of a number of peptides released by the mammalian hypothalamus into the hypophyseal-portal circulation in response to neural and/or chemical stimuli. Upon receptor binding, CRH increases the rate of corticotropin secretion by the anterior pituitary.
Identifier: GO:0017045
Synonyms: adrenocorticotropin-releasing hormone
Parent terms: is a hormone activity
